Organism: Drosophila melanogaster
Source: FlyBase gene groups

Members (3):
- CG42750 (uncharacterized protein)
- CG6154 (uncharacterized protein)
- CG44837 (uncharacterized protein)

Gene group: M19 metallodipeptidases (M19P)
Identifier: FBgg0001425
Parent terms: subgroup of Metallopeptidases (MPEPT); subgroup of Peptidase family m19 (M19)
